Disease: Adams-Oliver syndrome
Species: Danio rerio
Database: Alliance of Genome Resources disease annotations
Description: A syndrome characterized by defects of the scalp (aplasia cutis congenita), abnormalities of the fingers, toes, arms and legs.
Identifier: DOID:0060227
Synonyms: absence defect of limbs, scalp, and skull; AOS; aplasia cutis congenita, congenital heart defect, and frontonasal cysts; aplasia cutis congenita with terminal transverse limb defects; aplasia cutis of the scalp; congenital defect of skull and scalp
Parent terms: is a ectodermal dysplasia; is a syndrome; is a scalp dermatosis; is a Congenital Limb Deformities
Child terms with annotated genes: Adams-Oliver syndrome 3 (2)
Evidence codes: IEA electronic annotation

Associated genes (8):
- notch1b (notch receptor 1b): implicated via orthology, IEA based on NOTCH1 (Hsa)
- arhgap31 (Rho GTPase activating protein 31): implicated via orthology, IEA based on ARHGAP31 (Hsa)
- rbpjb (recombination signal binding protein for immunoglobulin kappa J region b): implicated via orthology, IEA based on Su(H) (Dme)
- notch1a (notch receptor 1a): implicated via orthology, IEA based on NOTCH1 (Hsa)
- dock6 (dedicator of cytokinesis 6): implicated via orthology, IEA based on DOCK6 (Hsa)
- eogt (EGF domain specific O-linked N-acetylglucosamine transferase): implicated via orthology, IEA based on EOGT (Hsa)
- rbpja (recombination signal binding protein for immunoglobulin kappa J region a): implicated via orthology, IEA based on Su(H) (Dme)
- dll4 (delta like canonical Notch ligand 4): implicated via orthology, IEA based on DLL4 (Hsa), Dll4 (Mmu)
